CTCF_NB4_hg19_1 (part 3 of 3)
Homo sapiens, Harmonizome dataset ENCODE Transcription Factor Binding Site Profiles

Set type: transcription factor binding site profile
Association: gene-transcription factor binding site profile associations by binding of transcription factor near transcription start site of gene in cell line
Measurement: transcription factor DNA-binding by ChIP-seq

Genes, continued:
PRKCE, PRKCG, PRKCSH, PRKCZ, PRKD2, PRLHR, PRLR, PRMT1, PRMT2, PRMT2IP, PRMT3, PRMT5, PRMT7, PRND, PRNT, PROB1, PROCA1, PROKR1, PRP4K, PRPF18, PRPF38A, PRPF38B, PRPF4, PRPF40A, PRPF40B,
PRPF6, PRPH, PRPS1, PRPSAP1, PRR12, PRR14, PRR14L, PRR15, PRR23B, PRR23C, PRR34, PRR5, PRR7, PRRC2C, PRRT4, PRSS12, PRSS21, PRSS27, PRSS3, PRSS30P, PRSS33, PRSS35, PRSS48, PRSS50, PRSS56,
PRUNE1, PSCA, PSD3, PSD4, PSENEN, PSG1, PSG10P, PSG11, PSG2, PSG3, PSG5, PSG6, PSG9, PSMA1, PSMA4, PSMA7, PSMB4, PSMB7, PSMC3IP, PSMC4, PSMC5, PSMC6, PSMD1, PSMD11, PSMD14,
PSMD3, PSMD6, PSMD8, PSMD9, PSMF1, PSMG2, PSMG3, PSORS1C2, PSRC1, PSTK, PSTPIP2, PTBP3, PTCD2, PTDSS2, PTEN, PTGDR2, PTGDS, PTGER1, PTGER4, PTGR1, PTH2, PTHLH, PTK6, PTMA, PTMS,
PTP4A1, PTP4A2, PTPN11, PTPN14, PTPN18, PTPN6, PTPN7, PTPN9, PTPRA, PTPRCAP, PTPRE, PTPRF, PTPRG, PTPRJ, PTPRM, PTPRN, PTPRS, PTPRU, PTRHD1, PTTG1IP, PTX4, PUM2, PURA, PUS7L, PUSL1,
PVRIG, PWWP2B, PXDN, PXDNL, PXK, PXN, PXYLP1, PYCARD, PYGB, PYGO1, PYGO2, PYM1, PYROXD1, QDPR, QPCT, QPCTL, QRFP, QRICH1, QSER1, QTMAN, QTRT1, R3HCC1, R3HCC1L, R3HDM1, RAB10,
RAB11A, RAB11FIP2, RAB11FIP3, RAB12, RAB13, RAB14, RAB1A, RAB1B, RAB20, RAB21, RAB23, RAB24, RAB27A, RAB2B, RAB32, RAB33B, RAB3A, RAB3IP, RAB43, RAB4A, RAB5IF, RAB8A, RABAC1, RABGEF1, RABGGTA,
RAC1, RAC3, RAD51D, RAD51L3-RFFL, RAD52, RAD54B, RAD54L, RADIL, RAI1, RALB, RALGAPA1, RALGAPA2, RALGAPB, RALGDS, RALGPS2, RAMP1, RAN, RANBP10, RAP1B, RAP1GAP, RAP1GAP2, RAP2C, RAPGEF3, RARS1, RASAL1,
RASD1, RASD2, RASGEF1B, RASGEF1C, RASGRP1, RASGRP2, RASIP1, RASL11A, RASSF1, RASSF3, RASSF5, RASSF7, RASSF8, RAVER1, RAVER2, RBBP5, RBBP6, RBCK1, RBIS, RBL1, RBL2, RBM10, RBM15, RBM15B, RBM17,
RBM18, RBM19, RBM22, RBM25, RBM3, RBM34, RBM38, RBM39, RBM45, RBM46, RBM47, RBM48, RBM4B, RBM7, RBM8A, RBPJ, RBPJL, RCAN2, RCCD1, RCOR1, RCOR2, RCOR3, RCVRN, RDH5, REEP4,
REEP5, REL, RELCH, RELL2, RELT, REPS1, RERG, RESF1, RET, RETREG2, REV1, REX1BD, REXO1, REXO2, RFESD, RFFL, RFK, RFPL2, RFPL3, RGCC, RGL2, RGMA, RGMB, RGPD5, RGPD8,
RGS10, RGS19, RGS2, RGS20, RGS3, RGS9, RHBDL3, RHCG, RHEBL1, RHOBTB3, RHOC, RHOF, RHOG, RHOQ, RHOT1, RHOT2, RHOV, RIC8B, RICTOR, RIDA, RIF1, RIGI, RILP, RILPL1, RIMS3,
RIN1, RIN2, RINT1, RIPK4, RIPOR3, RLF, RMC1, RMDN1, RMI1, RMRP, RNASE7, RND1, RND2, RND3, RNF10, RNF122, RNF123, RNF125, RNF126, RNF135, RNF139, RNF141, RNF144A, RNF146, RNF150,
RNF207, RNF214, RNF215, RNF216, RNF216P1, RNF224, RNF24, RNF39, RNF41, RNF43, RNF7, RNLS, RNPEP, RNU11, RNU12, RNU4ATAC, RNU5D-1, RNU5E-1, ROBO2, ROBO3, ROM1, ROMO1, ROR2, RORC, RP9,
RP9P, RPAP2, RPAP3, RPGR, RPGRIP1L, RPIA, RPL10, RPL10A, RPL10L, RPL11, RPL13, RPL13AP20, RPL18, RPL18A, RPL23A, RPL23AP82, RPL24, RPL26, RPL26L1, RPL27, RPL32, RPL32P3, RPL35, RPL36, RPL36A,
RPL36A-HNRNPH2, RPL38, RPL39, RPL39L, RPL3L, RPL41, RPL5, RPL7A, RPL9, RPLP0, RPLP2, RPN2, RPP14, RPP25, RPP25L, RPP30, RPP40, RPRM, RPRML, RPS14, RPS15, RPS17, RPS19, RPS19BP1, RPS20,
RPS26, RPS28, RPS29, RPS3, RPS3A, RPS4X, RPS6KA1, RPS6KC1, RPS7P5, RPSA, RRAD, RRAGA, RRAGB, RRBP1, RREB1, RRH, RRM2, RRP1, RRP12, RRP8, RRP9, RRS1, RSAD1, RSBN1L, RSF1,
RSKR, RSL24D1, RSPH3, RSPH4A, RSPH6A, RSRP1, RTCB, RTKN, RTL8A, RTN3, RTN4, RTN4R, RTN4RL1, RTN4RL2, RTP3, RUBCN, RUFY2, RUFY4, RUNDC1, RUSC1-AS1, RUVBL2, RWDD1, RWDD3, RXFP3, RYBP,
RYR3, S100A1, S100A10, S100A14, S1PR2, S1PR3, SAA3P, SAAL1, SACK1D, SACM1L, SAE1, SAMD1, SAMD10, SAMD3, SAMD4A, SAMD4B, SAMD5, SAP130, SAPCD2, SARAF, SARM1, SARS2, SART3, SAT1, SATB2,
SATL1, SAXO4, SAXO5, SAXO6, SBDS, SBDSP1, SBF1, SCAF1, SCAF11, SCAF4, SCAF8, SCAI, SCAMP1, SCAND1, SCAP, SCARA5, SCARF2, SCARNA11, SCARNA16, SCARNA2, SCARNA20, SCGB1C1, SCGB2A1, SCGB2A2, SCMH1,
SCML2, SCN2A, SCN3A, SCN3B, SCN5A, SCN8A, SCNN1A, SCNN1G, SCO1, SCO2, SCRIB, SCRN2, SCUBE2, SDC1, SDC2, SDF2, SDF2L1, SDF4, SDHA, SDHAF2, SDHC, SDHD, SDK1, SDR39U1, SEBOX,
SEC13, SEC14L1, SEC14L5, SEC22C, SEC24B, SEC24B-AS1, SEC31B, SEC61A2, SEC62, SECISBP2, SECISBP2L, SEH1L, SELENOM, SELENON, SELENOS, SELL, SELPLG, SEMA3C, SEMA3F, SEMA3G, SEMA4C, SEMA5A, SEMA5B, SEMA6A, SEMA6B,
SENP1, SENP3, SENP3-EIF4A1, SEPHS2, SEPT5-GP1BB, SEPTIN2, SEPTIN3, SEPTIN4, SEPTIN7, SEPTIN7P2, SERBP1, SERF2, SERHL2, SERINC3, SERPINA1, SERPINA7, SERPINB1, SERPINE1, SERPINE2, SERTAD1, SERTAD2, SERTAD3, SESN1, SESN3, SETD1A,
SETD2, SETD5, SETD6, SETD7, SETDB2, SEZ6L2, SF3A2, SF3A3, SFI1, SFMBT1, SFN, SFR1, SFRP4, SFSWAP, SFT2D3, SFTPA1, SFTPA2, SFXN2, SFXN3, SFXN5, SGCE, SGCZ, SGF29, SGMS1, SGO2,
SGPL1, SGSM3, SGTA, SH2B1, SH2B3, SH2D3A, SH2D4A, SH2D4B, SH2D5, SH2D6, SH3BGR, SH3BGRL3, SH3BP2, SH3BP5L, SH3GL1, SH3GLB1, SH3GLB2, SH3KBP1, SH3PXD2A, SH3PXD2B, SH3RF1, SH3RF3, SHB, SHBG, SHISAL1,
SHMT1, SHROOM1, SIAH2, SIGIRR, SIGLEC12, SIGLECL1, SIK2, SIK3, SINHCAF, SIPA1, SIRPB1, SIRPB2, SIRT4, SIRT5, SIVA1, SIX5, SKI, SKIL, SLAIN2, SLC11A2, SLC12A3, SLC12A5, SLC12A9, SLC13A5, SLC14A1,
SLC14A2, SLC15A4, SLC16A1, SLC16A14, SLC16A3, SLC16A6, SLC16A9, SLC17A5, SLC17A9, SLC18A1, SLC18B1, SLC19A2, SLC1A4, SLC1A5, SLC20A1, SLC22A11, SLC22A23, SLC22A4, SLC22A8, SLC23A3, SLC24A3, SLC25A1, SLC25A10, SLC25A17, SLC25A18,
SLC25A19, SLC25A20, SLC25A22, SLC25A23, SLC25A24, SLC25A37, SLC25A38, SLC25A4, SLC25A44, SLC25A45, SLC25A48, SLC25A5, SLC25A5-AS1, SLC25A51, SLC26A2, SLC26A4, SLC26A5, SLC26A6, SLC27A2, SLC27A4, SLC28A2, SLC29A1, SLC29A3, SLC2A10, SLC2A11,
SLC2A13, SLC2A3, SLC2A4, SLC2A4RG, SLC2A8, SLC30A1, SLC30A4, SLC30A5, SLC30A9, SLC31A2, SLC32A1, SLC33A2, SLC34A1, SLC35A5, SLC35B1, SLC35B2, SLC35B4, SLC35C1, SLC35E4, SLC35F2, SLC35G2, SLC36A1, SLC36A4, SLC37A4, SLC38A10,
SLC38A2, SLC38A5, SLC39A1, SLC39A13, SLC39A14, SLC39A8, SLC43A2, SLC44A1, SLC44A3, SLC46A2, SLC46A3, SLC48A1, SLC4A1AP, SLC4A2, SLC4A8, SLC4A9, SLC52A3, SLC5A10, SLC5A5, SLC60A2, SLC61A1, SLC6A1, SLC6A17, SLC6A6, SLC6A8,
SLC6A9, SLC7A2, SLC7A6, SLC7A6OS, SLC7A7, SLC9A1, SLC9A4, SLC9A5, SLC9A7, SLC9A8, SLC9C1, SLCO3A1, SLCO4A1, SLCO4C1, SLFN12, SLFN5, SLFNL1, SLIRP, SLIRP-OT1, SLIT3, SLITRK2, SLITRK5, SLMO2-ATP5E, SLTM, SMAD2,
SMAD3, SMAD7, SMAGP, SMARCC2, SMARCD1, SMCO4, SMCP, SMG5, SMG7-AS1, SMIM12, SMIM13, SMIM14, SMIM29, SMIM3, SMIM45, SMIM5, SMIM7, SMIM8, SMNDC1, SMOC1, SMPD2, SMPD3, SMPD4, SMPDL3A, SMPDL3B,
SMS, SMTN, SMUG1, SMYD5, SNAI1, SNAI2, SNAI3, SNAPC3, SNAPC4, SNAPC5, SNAPIN, SNAR-C3, SNAR-C4, SNAR-E, SNAR-F, SNAR-G1, SNAR-G2, SNAR-H, SNAR-I, SNHG11, SNHG12, SNHG20, SNHG29, SNHG7, SNORA13,
SNORA14A, SNORA16A, SNORA17A, SNORA17B, SNORA24, SNORA37, SNORA44, SNORA52, SNORA57, SNORA6, SNORA61, SNORA70, SNORA71D, SNORA71E, SNORA7A, SNORA84, SNORD111B, SNORD115-22, SNORD115-34, SNORD115-35, SNORD115-47, SNORD115-48, SNORD116-3, SNORD116-9, SNORD124,
SNORD126, SNORD12C, SNORD139, SNORD15A, SNORD1C, SNORD24, SNORD36A, SNORD36C, SNORD42B, SNORD4A, SNORD4B, SNORD54, SNORD60, SNORD68, SNORD83A, SNORD83B, SNORD95, SNORD96A, SNRK, SNRNP27, SNRNP35, SNRPC, SNRPD1, SNRPD2, SNRPE,
SNRPF, SNTA1, SNTG1, SNUPN, SNW1, SNX1, SNX10, SNX11, SNX13, SNX15, SNX16, SNX17, SNX18, SNX19, SNX21, SNX30, SNX33, SNX5, SOAT1, SOBP, SOCS1, SOCS2, SOCS3, SOCS5, SOD2,
SOFU1, SORCS2, SORD, SORL1, SORT1, SOS1, SOST, SOX12, SP1, SP5, SP9, SPACDR, SPAG1, SPAG4, SPAG8, SPART-AS1, SPAST, SPATA2, SPATA20, SPATA24, SPATA2L, SPATA31E1, SPATA6L, SPATS2, SPDEF,
SPDL1, SPECC1, SPEF1, SPEF2, SPEG, SPG11, SPG7, SPHK1, SPHK2, SPI1, SPICE1, SPIDR, SPIN1, SPMIP4, SPMIP8, SPN, SPNS1, SPO11, SPOCD1, SPOCK1, SPOP, SPOPL, SPOUT1, SPP1, SPR,
SPRED1, SPRR1B, SPRTN, SPRY1, SPRY2, SPRY4, SPRYD4, SPRYD7, SPSB2, SPSB4, SPTB, SPTBN5, SPTLC2, SQOR, SRBD1, SRC, SRCIN1, SRD5A1, SRD5A3, SRF, SRFBP1, SRGAP1, SRGAP3, SRP54, SRP9,
SRPK1, SRPK2, SRPK3, SRPX, SRRM3, SRRM4, SRSF12, SRSF3, SRSF4, SRSF8, SRSF9, SRXN1, SS18L1, SSBP1, SSBP4, SSH2, SSNA1, SSPN, SSRP1, SSTR5, SSU72, SSX2IP, ST13, ST3GAL5, ST6GAL1,
ST6GALNAC2, ST6GALNAC4, ST8SIA1, STAC3, STAG1, STAG2, STAG3L2, STAG3L4, STAM2, STAMBP, STAMBPL1, STAP1, STARD10, STAT6, STAU2, STBD1, STEAP1, STEAP1B, STIM1, STIM2, STING1, STIP1, STK10, STK17A, STK17B,
STK25, STK26, STK3, STK32B, STK38, STK38L, STK39, STK4, STKLD1, STMN1, STMP1, STN1, STOML1, STOX1, STPG1, STPG2, STRA13, STRA8, STRADB, STT3B, STUM, STX10, STX11, STX16, STX16-NPEPL1,
STX2, STX3, STX8, STXBP2, STXBP3, STXBP4, STYK1, SUDS3, SUFU, SUGCT, SUGT1, SUGT1P3, SULF2, SULT1A2, SULT6B1, SUMF2, SUMO2, SUN1, SUN5, SUOX, SUPT3H, SUPT6H, SUPT7L, SURF4, SUSD2,
SV2B, SVIL, SVIP, SYCE3, SYCP2L, SYK, SYMPK, SYNGAP1, SYNGR4, SYNJ2, SYNM, SYNPO2, SYNRG, SYPL1, SYS1, SYS1-DBNDD2, SYT12, SYT17, SYT7, SYT8, SYTL2, TAB1, TACC3, TACR1, TADA1,
TADA2B, TAF10, TAF12, TAF13, TAF15, TAF1B, TAF1C, TAF1D, TAF3, TAF5, TAF6L, TAF7, TAFA2, TAFA3, TAGAP, TAGLN, TALDO1, TAMM41, TANGO6, TARBP2, TARS1, TARS3, TAS1R1, TAS2R38, TASOR2,
TATDN1, TAX1BP1, TBC1D1, TBC1D10B, TBC1D14, TBC1D19, TBC1D20, TBC1D21, TBC1D24, TBC1D25, TBC1D2B, TBC1D3, TBC1D3F, TBC1D4, TBC1D7, TBC1D8, TBC1D9B, TBL2, TBPL1, TBR1, TBX1, TBX10, TBX21, TBX3, TBX6,
TCAF1, TCAM1P, TCAP, TCEA2, TCEAL1, TCEANC2, TCERG1, TCERG1L, TCF12, TCF24, TCF25, TCF3, TCF7L1, TCHP, TCN1, TCN2, TCP11, TCP11L1, TCTN3, TDG, TDP1, TDP2, TDRD3, TDRD7, TDRKH,
TEC, TECTA, TEDC1, TEF, TEKT4, TELO2, TEN1, TEN1-CDK3, TENT4A, TENT5A, TERC, TESC, TESK1, TEX22, TEX26, TEX261, TEX264, TEX35, TEX55, TFAM, TFAP2C, TFAP4, TFE3, TFEB, TFG,
TFR2, TGFA, TGFB1, TGFB1I1, TGFB3, TGFBR1, TGFBR2, TGIF2, TGM2, TH, THADA, THAP10, THAP11, THAP12, THAP2, THAP3, THAP9, THBD, THBS1, THBS3, THEM4, THEM6, THOC5, THRAP3, THRB,
THSD7A, THUMPD1, TIGD1, TIGD2, TIGD3, TIGD4, TIGD6, TIMCC, TIMELESS, TIMM10, TIMM22, TIMM44, TIMM8B, TINF2, TIPARP, TIPARP-AS1, TIPE2, TIPRL, TK1, TK2, TLCD1, TLCD3B, TLCD4-RWDD3, TLE1, TLE3,
TLE5, TLL2, TLN2, TLR1, TLR10, TLR3, TLR5, TLR6, TM2D3, TM4SF18, TM4SF20, TM7SF2, TM7SF3, TMBIM1, TMBIM4, TMBIM6, TMC7, TMCC2, TMCO1, TMCO4, TMCO6, TMED3, TMEM102, TMEM105, TMEM106A,
TMEM106B, TMEM106C, TMEM109, TMEM11, TMEM114, TMEM116, TMEM119, TMEM120A, TMEM120B, TMEM121, TMEM121B, TMEM123, TMEM127, TMEM128, TMEM129, TMEM132A, TMEM134, TMEM141, TMEM143, TMEM145, TMEM150A, TMEM150C, TMEM156, TMEM158, TMEM161A,
TMEM167B, TMEM168, TMEM170A, TMEM175, TMEM179B, TMEM18, TMEM184A, TMEM192, TMEM198B, TMEM201, TMEM205, TMEM208, TMEM216, TMEM219, TMEM221, TMEM229B, TMEM230, TMEM239, TMEM242, TMEM243, TMEM248, TMEM255A, TMEM255B, TMEM259, TMEM260,
TMEM263, TMEM266, TMEM267, TMEM272, TMEM31, TMEM38A, TMEM39B, TMEM41A, TMEM41B, TMEM43, TMEM44, TMEM50B, TMEM51, TMEM51-AS1, TMEM59, TMEM60, TMEM63A, TMEM64, TMEM74B, TMEM79, TMEM80, TMEM82, TMEM92, TMEM95, TMOD1,
TMOD4, TMPO, TMPRSS9, TMSB15B, TMT1B, TMTC2, TMTC4, TMX4, TNFAIP3, TNFAIP8, TNFAIP8L2-SCNM1, TNFRSF10A, TNFRSF10A-DT, TNFRSF10C, TNFRSF10D, TNFRSF11A, TNFRSF12A, TNFRSF13C, TNFRSF14, TNFRSF21, TNFRSF25, TNFRSF9, TNFSF13B, TNIK, TNIP2,
TNNI2, TNNT2, TNNT3, TNPO3, TNR, TNS1, TNS2, TOB2P1, TOLLIP, TOMM20L, TOMM22, TOMM40L, TOMM6, TOMM7, TOMM70, TONSL, TOP1MT, TOP2A, TOPBP1, TOPORS, TOR1AIP1, TOR2A, TOX, TOX4, TP53,
TP53BP1, TP53BP2, TP53I11, TP53I13, TP53I3, TP53INP2, TPD52, TPD52L1, TPD52L2, TPGS1, TPGS2, TPH2, TPI1, TPI1P2, TPM4, TPMT, TPP1, TPP2, TPR, TPRA1, TPST1, TPST2, TPT1, TPTE2P1, TPTE2P6,
TRA2A, TRA2B, TRABD2A, TRADD, TRAF2, TRAF3IP2, TRAF6, TRAK2, TRAM1, TRAM2, TRAPPC1, TRAPPC10, TRAPPC12, TRAPPC14, TRAPPC2L, TRAPPC3, TRAPPC5, TRAPPC6A, TRAPPC8, TREML4, TREX1, TRIB1, TRIB2, TRIB3, TRIL,
TRIM13, TRIM14, TRIM37, TRIM38, TRIM4, TRIM45, TRIM46, TRIM47, TRIM5, TRIM52, TRIM58, TRIM65, TRIM8, TRIM9, TRIO, TRIOBP, TRIP10, TRIP6, TRIR, TRMO, TRMT112, TRPC3, TRPC4, TRPC4AP, TRPC7,
TRPT1, TRPV2, TRRAP, TSACC, TSC2, TSC22D1, TSC22D2, TSC22D3, TSC22D4, TSEN2, TSEN54, TSFM, TSGA10, TSHR, TSKS, TSLIG3A, TSLIG3C, TSNAXIP1, TSPAN12, TSPAN14, TSPAN15, TSPAN16, TSPAN32, TSPAN33, TSPAN4,
TSPAN6, TSPOAP1, TSPYL1, TSPYL6, TSSC4, TTC13, TTC17, TTC19, TTC21B, TTC22, TTC3, TTC31, TTC32, TTC33, TTC39B, TTC5, TTC7A, TTC7B, TTC9B, TTC9C, TTLL1, TTLL11, TTLL12, TTLL3, TTLL4,
TTLL9, TTPAL, TTYH2, TUBA1A, TUBA1B, TUBB2A, TUBB3, TUBB6, TUBBP5, TUBE1, TUBGCP2, TUBGCP3, TUBGCP4, TUBGCP5, TUFM, TUT1, TWF1, TWF2, TWIST1, TWSG1, TXLNB, TXNDC16, TXNDC9, TXNL4A, TXNRD1,
TXNRD2, TYRO3, TYSND1, TYW1B, TYW2, TYW3, TYW5, U2AF1, U2AF1L4, U2AF2, UBA6, UBAC2, UBAC2-AS1, UBALD1, UBAP1, UBASH3B, UBC, UBE2A, UBE2B, UBE2D4, UBE2E3, UBE2F, UBE2F-SCLY, UBE2G1, UBE2G2,
UBE2H, UBE2L6, UBE2O, UBE2Q1, UBE2Q2P1, UBE2R2, UBE2W, UBE2Z, UBE3A, UBE3D, UBE4B, UBFD1, UBL5, UBL7, UBOX5, UBQLN1, UBQLN4, UBR2, UBR7, UBTD2, UBTF, UBXN1, UBXN10, UBXN2B, UBXN4,
UCHL3, UCK2, UCKL1, UFD1, UGP2, UGT1A5, UHRF2, UIMC1, ULK2, ULK3, UMODL1-AS1, UNC119, UNC13D, UNC45A, UNC50, UNC5B, UNC5CL, UNC79, UNCX, UNK, UNKL, UPF1, UPF3A, UPK2, UQCC2,
UQCC4, UQCR11, UQCRB, UQCRC1, UQCRC2, UQCRH, UQCRQ, URB1, URB1-DT, URGCP, USB1, USF2, USF3, USH1G, USO1, USP15, USP2, USP22, USP27X, USP28, USP3, USP38, USP4, USP42, USP43,
USP47, USP48, USP51, USP53, USPL1, UST, UTP14C, UTP23, UTP25, UTP3, UTP6, UVSSA, VAMP4, VASP, VAV1, VAV2, VAV3, VBP1, VCF2, VCP, VDR, VEGFA, VEGFD, VEZT, VILL,
VIM, VIPAS39, VIRMA, VIT, VKORC1, VLDLR, VMA22, VMO1, VNN3P, VPS13A, VPS13C, VPS13D, VPS16, VPS18, VPS25, VPS26A, VPS28, VPS33A, VPS35, VPS35L, VPS36, VPS37D, VPS41, VPS45, VPS4A,
VPS50, VRK2, VSIG10L, VSIR, VSTM2B, VSTM2L, VTA1, VTI1A, VTI1B, VTN, VTRNA1-2, VWA3B, VWA5B2, VWCE, WARS1, WARS2, WASF1, WASHC4, WASL, WBP2, WBP4, WDR1, WDR18, WDR19, WDR20,
WDR25, WDR3, WDR38, WDR41, WDR45B, WDR5, WDR54, WDR6, WDR70, WDR73, WDR74, WDR75, WDR82, WDR86, WDR88, WDR89, WDR90, WDR91, WFDC10A, WFDC2, WFDC3, WFDC6, WFDC9, WHAMM, WHRN,
WIF1, WIPF1, WIPF2, WNK1, WNT1, WNT10B, WNT11, WNT2B, WNT3A, WNT6, WNT7A, WNT7B, WNT8A, WNT9A, WRAP73, WRNIP1, WSB1, WSCD1, WT1, WT1-AS, WWOX, XAF1, XDH, XKR8, XKR9,
XPNPEP3, XPO5, XPOT, XPR1, XRCC5, XTBD1, XXYLT1, XYLB, YAF2, YARS2, YBEY, YDJC, YIPF6, YJEFN3, YJU2, YKT6, YLPM1, YME1L1, YOD1, YPEL2, YTHDC2, YTHDF1, YTHDF2, YWHAG, YY1,
ZAR1L, ZBBX, ZBED3, ZBTB11, ZBTB16, ZBTB17, ZBTB21, ZBTB33, ZBTB34, ZBTB39, ZBTB42, ZBTB45, ZBTB48, ZBTB7B, ZC3H10, ZC3H12C, ZC3H12D, ZC3H13, ZC3H7A, ZC3H7B, ZC3HAV1, ZC3HAV1L, ZC4H2, ZCCHC12, ZCCHC18,
ZCCHC4, ZCCHC8, ZCCHC9, ZCWPW1, ZDHHC1, ZDHHC13, ZDHHC14, ZDHHC18, ZDHHC22, ZDHHC4, ZDHHC5, ZDHHC6, ZDHHC7, ZDHHC8, ZDHHC8BP, ZEB1, ZEB1-AS1, ZEB2, ZEB2-AS1, ZFAND2B, ZFAND4, ZFAND6, ZFAS1, ZFC3H1, ZFP14,
ZFP3, ZFP36L2, ZFP42, ZFP62, ZFP64, ZFP91, ZFP91-CNTF, ZFPM1, ZFTA, ZFTRAF1, ZFX, ZFYVE16, ZFYVE28, ZFYVE9, ZGPAT, ZGRF1, ZHX2, ZKSCAN1, ZKSCAN2, ZKSCAN8, ZMIZ1, ZMIZ2, ZMYM2, ZMYM3, ZMYM5,
ZMYND10, ZMYND19, ZNF100, ZNF114, ZNF117, ZNF133, ZNF14, ZNF140, ZNF142, ZNF180, ZNF184, ZNF185, ZNF195, ZNF20, ZNF202, ZNF204P, ZNF205, ZNF212, ZNF219, ZNF22, ZNF22-AS1, ZNF236, ZNF25, ZNF250, ZNF251,
ZNF266, ZNF268, ZNF274, ZNF280B, ZNF280C, ZNF282, ZNF3, ZNF317, ZNF319, ZNF322, ZNF324, ZNF34, ZNF341, ZNF346, ZNF350, ZNF354A, ZNF383, ZNF385D, ZNF396, ZNF398, ZNF417, ZNF425, ZNF436, ZNF436-AS1, ZNF438,
ZNF440, ZNF442, ZNF443, ZNF446, ZNF449, ZNF460, ZNF469, ZNF487, ZNF491, ZNF502, ZNF503, ZNF503-AS1, ZNF503-AS2, ZNF507, ZNF511, ZNF516, ZNF518A, ZNF521, ZNF525, ZNF544, ZNF548, ZNF551, ZNF554, ZNF555, ZNF559,
ZNF559-ZNF177, ZNF560, ZNF564, ZNF568, ZNF576, ZNF580, ZNF582, ZNF584, ZNF589, ZNF592, ZNF593, ZNF594, ZNF605, ZNF607, ZNF611, ZNF616, ZNF618, ZNF620, ZNF627, ZNF638, ZNF639, ZNF646, ZNF664, ZNF664-RFLNA, ZNF668,
ZNF670, ZNF670-ZNF695, ZNF674, ZNF675, ZNF684, ZNF691, ZNF692, ZNF697, ZNF70, ZNF700, ZNF702P, ZNF703, ZNF706, ZNF737, ZNF746, ZNF747, ZNF76, ZNF761, ZNF763, ZNF765, ZNF767P, ZNF768, ZNF772, ZNF775, ZNF777,
ZNF778, ZNF781, ZNF783, ZNF785, ZNF786, ZNF788P, ZNF804A, ZNF808, ZNF814, ZNF821, ZNF829, ZNF833P, ZNF839, ZNF843, ZNF846, ZNF853, ZNF862, ZNF878, ZNF90, ZNFX1, ZNHIT1, ZNHIT2, ZNHIT6, ZNRD2, ZNRF1,
ZNRF2, ZNRF2P2, ZPBP, ZRANB2, ZRANB3, ZSCAN10, ZSCAN12, ZSCAN2, ZSCAN20, ZSCAN21, ZSCAN23, ZSCAN25, ZSCAN29, ZSCAN5B, ZSWIM4, ZSWIM6, ZSWIM7, ZSWIM8, ZW10, ZXDB, ZXDC, ZYX, ZZZ3
